# Branchial cyst

Organism: Homo sapiens
Source: Human Phenotype Ontology gene annotations

A branchial cyst is a remnant of embryonic development resulting from a failure of obliteration of a branchial cleft and consists of a subcutaneous cystic mass. Cysts are located anterior or posterior to the ear or in the submandibular region.

Genes with this phenotype in their diseases (6):
- EYA1 (EYA transcriptional coactivator and phosphatase 1): branchiootorenal syndrome 1 (OMIM:113650, 4/16); BOR syndrome (ORPHA:107, frequent)
- KMT2D (lysine methyltransferase 2D): choanal atresia-athelia-hypothyroidism-delayed puberty-short stature syndrome (OMIM:620186, 1/9)
- PUF60 (poly(U) binding splicing factor 60): 8q24.3 microdeletion syndrome (ORPHA:508488, occasional); 8q24.3 microdeletion syndrome (OMIM:615583, 2/6)
- RPL10 (ribosomal protein L10): X-linked microcephaly-growth retardation-prognathism-cryptorchidism syndrome (ORPHA:435938, frequent)
- SIX1 (SIX homeobox 1): branchiootic syndrome 3 (OMIM:608389); branchiootorenal syndrome 1 (OMIM:113650, 4/16); BOR syndrome (ORPHA:107, frequent)
- SIX5 (SIX homeobox 5): BOR syndrome (ORPHA:107, frequent)

Identifier: HP:0009796
Synonyms: Branchial cysts
Parent terms: is a Branchial anomaly
